mediator complex binding
Rattus norvegicus, Gene Ontology annotations

Binding to a mediator complex. The mediator complex is a protein complex that interacts with the carboxy-terminal domain of the largest subunit of RNA polymerase II and plays an active role in transducing the signal from a transcription factor to the transcriptional machinery. The Saccharomyces complex contains several identifiable subcomplexes: a head domain comprising Srb2, -4, and -5, Med6, -8, and -11, and Rox3 proteins; a middle domain comprising Med1, -4, and -7, Nut1 and -2, Cse2, Rgr1, Soh1, and Srb7 proteins; a tail consisting of Gal11p, Med2p, Pgd1p, and Sin4p; and a regulatory subcomplex comprising Ssn2, -3, and -8, and Srb8 proteins. Metazoan mediator complexes have similar modular structures and include homologs of yeast Srb and Med proteins.

Identifier: GO:0036033
Parent terms: is a protein-containing complex binding
Aspect: molecular function
Evidence codes: IEA electronic annotation; ISO sequence orthology

Genes annotated directly (5):
- Elk1 (ETS transcription factor ELK1): enables, IEA; ISO
- Gli3 (GLI family zinc finger 3): enables, ISO
- Nipbl (NIPBL, cohesin loading factor): enables, IEA; ISO
- Smc1a (structural maintenance of chromosomes 1A): enables, ISO
- Smc3 (structural maintenance of chromosomes 3): enables, ISO
